ketamine CTD 00006188
Homo sapiens, Enrichr library DSigDB

Set type: genes related to a drug: targets, kinase assay hits, perturbation signatures and literature links
Resource: http://tanlab.ucdenver.edu/DSigDB/DSigDBv1.0/

Genes (19):
AGT, APOE, BAX, CASP3, CASP6, CASP9, CHRM1, CHRM2, CHRM3, CYP3A4, GRIN1, GRIN2A, IL6, LBP, MKI67, REN, TNF, TP53, TTR
